male sex differentiation
Homo sapiens, Gene Ontology annotations

The establishment of the sex of a male organism by physical differentiation.

Identifier: GO:0046661
Parent terms: is a sex differentiation; part of multicellular organism development
Child terms with annotated genes: Mullerian duct regression (3); male genitalia development (7); development of primary male sexual characteristics (81)
Aspect: biological process
Evidence codes: IEA electronic annotation; ISS sequence or structural similarity

Genes annotated directly (3):
- DMRT1 (doublesex and mab-3 related transcription factor 1): involved in, ISS; IEA
- MIR455 (microRNA 455): involved in, IEA
- SIX4 (SIX homeobox 4): involved in, ISS; IEA

Complexes and other annotated entities (2):
- Hsa-Mir-455-v1_pre stem-loop: involved in, IEA
- Hsa-Mir-455-v2_pre stem-loop: involved in, IEA

Further genes annotated to more specific terms (83):
- ACE (angiotensin I converting enzyme)
- ADAM15 (ADAM metallopeptidase domain 15)
- ADAM18 (ADAM metallopeptidase domain 18)
- ADAM2 (ADAM metallopeptidase domain 2)
- ADAM20 (ADAM metallopeptidase domain 20)
- ADAM21 (ADAM metallopeptidase domain 21)
- ADAM29 (ADAM metallopeptidase domain 29)
- ADAM30 (ADAM metallopeptidase domain 30)
- ADAM32 (ADAM metallopeptidase domain 32)
- ADGRG1 (adhesion G protein-coupled receptor G1)
- AKR1C3 (aldo-keto reductase family 1 member C3)
- AMH (anti-Mullerian hormone)
- AMHR2 (anti-Mullerian hormone receptor type 2)
- AR (androgen receptor)
- BOK (BCL2 family apoptosis regulator BOK)
- C18orf63 (chromosome 18 open reading frame 63)
- CBL (Cbl proto-oncogene)
- CCND1 (cyclin D1)
- CSDE1 (cold shock domain containing E1)
- CTNNA1 (catenin alpha 1)
- DNAAF11 (dynein axonemal assembly factor 11)
- FER (FER tyrosine kinase)
- FGF9 (fibroblast growth factor 9)
- FLNA (filamin A)
- FSHR (follicle stimulating hormone receptor)
- GATA1 (GATA binding protein 1)
- GATA3 (GATA binding protein 3)
- GATA4 (GATA binding protein 4)
- GATA6 (GATA binding protein 6)
- GFRA1 (GDNF family receptor alpha 1)
- GJA1 (gap junction protein alpha 1)
- HSD17B3 (hydroxysteroid 17-beta dehydrogenase 3)
- ING2 (inhibitor of growth family member 2)
- INHA (inhibin subunit alpha)
- INHBA (inhibin subunit beta A)
- INHBB (inhibin subunit beta B)
- INSR (insulin receptor)
- KIT (KIT proto-oncogene, receptor tyrosine kinase)
- KITLG (KIT ligand)
- LHB (luteinizing hormone subunit beta)
- LHCGR (luteinizing hormone/choriogonadotropin receptor)
- LHFPL2 (LHFPL tetraspan subfamily member 2)
- LRP2 (LDL receptor related protein 2)
- MAMLD1 (mastermind like domain containing 1)
- MEA1 (male-enhanced antigen 1)
- MMP14 (matrix metallopeptidase 14)
- MSH2 (mutS homolog 2)
- NASP (nuclear autoantigenic sperm protein)
- NCOA1 (nuclear receptor coactivator 1)
- NCOA4 (nuclear receptor coactivator 4)
- NKX3-1 (NK3 homeobox 1)
- NR0B1 (nuclear receptor subfamily 0 group B member 1)
- NR5A1 (nuclear receptor subfamily 5 group A member 1)
- NR5A2 (nuclear receptor subfamily 5 group A member 2)
- NTRK1 (neurotrophic receptor tyrosine kinase 1)
- PRKACG (protein kinase cAMP-activated catalytic subunit gamma)
- PRPS1 (phosphoribosyl pyrophosphate synthetase 1)
- PRPS1L1 (phosphoribosyl pyrophosphate synthetase 1 like 1)
- RAB13 (RAB13, member RAS oncogene family)
- RARA (retinoic acid receptor alpha)
- RBMY1B (RNA binding motif protein Y-linked family 1 member B)
- REN (renin)
- RNF38 (ring finger protein 38)
- SCX (scleraxis bHLH transcription factor)
- SHH (sonic hedgehog signaling molecule)
- SMAD5 (SMAD family member 5)
- SOX15 (SRY-box transcription factor 15)
- SOX8 (SRY-box transcription factor 8)
- SOX9 (SRY-box transcription factor 9)
- SRD5A1 (steroid 5 alpha-reductase 1)
- SRD5A2 (steroid 5 alpha-reductase 2)
- TBX3 (T-box transcription factor 3)
- TCF21 (transcription factor 21)
- TEX19 (testis expressed 19)
- TFAP2C (transcription factor AP-2 gamma)
- TGFB2 (transforming growth factor beta 2)
- TLR9 (toll like receptor 9)
- UTF1 (undifferentiated embryonic cell transcription factor 1)
- WNT2B (Wnt family member 2B)
- WNT4 (Wnt family member 4)
- WNT5A (Wnt family member 5A)
- WT1 (WT1 transcription factor)
- ZFP42 (ZFP42 zinc finger protein)
